# TG(20:3(5Z,8Z,11Z)/22:6(4Z,7Z,10Z,13Z,16Z,19Z)/20:4(5Z,8Z,11Z,14Z))

Organism: Homo sapiens
Source: Harmonizome dataset HMDB Metabolites of Enzymes
Set type: metabolite
Association: protein-metabolite associations by manual literature curation
Measurement: association by literature curation

Genes (34):
LIPC, MOGAT2, MTTP, LPL, LIPG, SLC27A1, MOGAT1, CEL, LIPE, APOB, CES1, CD36, APOA4, CPT1B, APOA1, DGAT1, PNPLA4, APOC3, CETP, PLB1, PNLIP, CPT2, APOA5, PNPLA3, LIPA,
MOGAT3, PNLIPRP2, MGLL, LIPF, CPT1A, DGAT2, APOE, P4HB, PNLIPRP1

Link: http://www.hmdb.ca/metabolites/HMDB51380
